Kinase: CLK3 (CDC like kinase 3)
Species: Homo sapiens
Database: KEA3, Cheng.PPI library
Content: binding partners compiled by Cheng and colleagues

Interacting proteins (9):
CLK2, HDAC2, NEDD4, RSRP1, S100A9, SLAMF7, TERF2, TINF2, YWHAG
